Organism: Drosophila melanogaster
Source: FlyBase gene groups

Members (4):
- SA1 (Stromalin 1)
- SMC3 (Structural maintenance of chromosomes 3)
- c(2)M (crossover suppressor on 2 of Manheim)
- SMC1 (Structural maintenance of chromosomes 1)

Gene group: Meiotic cohesin complex c2m-sa variant (COHSN-C2M-SA)
Identifier: FBgg0001800
Parent terms: subgroup of Smc complexes (SMC-C)
